# Loeys-Dietz Syndrome, Type 1a

Organism: Homo sapiens
Source: DisGeNET, curated associations
Class: Disease or Syndrome

Associated genes (5):
- TGFBR1 (transforming growth factor beta receptor 1): score 0.70; CTD, GENOMICS_ENGLAND, UNIPROT; 12 papers
- TGFBR2 (transforming growth factor beta receptor 2): score 0.40; CTD; 5 papers
- SMAD3 (SMAD family member 3): score 0.30; CTD; 1 papers
- TGFB2 (transforming growth factor beta 2): score 0.30; CTD; 1 papers
- TGFB3 (transforming growth factor beta 3): score 0.30; CTD; 0 papers

UMLS: C4551955
